Organism: Homo sapiens
Source: Alliance of Genome Resources disease annotations
Evidence codes: IAGP association of genotype and phenotype; IEA electronic annotation

Associated genes (8):
- GUCY2C (guanylate cyclase 2C): implicated, IAGP
- HFE (homeostatic iron regulator): implicated, IAGP PMID:30291871
- HMOX1 (heme oxygenase 1): marker via orthology, IEA based on Hmox1 (Rno)
- KIT (KIT proto-oncogene, receptor tyrosine kinase): marker via orthology, IEA based on Kit (Rno)
- MIR222 (microRNA 222): marker via orthology, IEA based on Mir222 (Rno)
- MMP9 (matrix metallopeptidase 9): marker via orthology, IEA based on Mmp9 (Rno)
- NOS3 (nitric oxide synthase 3): marker via orthology, IEA based on Nos3 (Rno)
- SLC6A14 (solute carrier family 6 member 14): implicated, IAGP PMID:22466613

Further genes annotated to more specific terms (14):
ACTG2, CHRM3, ERBB3, FLNA, LMOD1, MYH11, MYL9, MYLK, NUP35, PTEN, RRM2B, SGO1, SPRY2, TLX2

Disease: ileus
A condition caused by the lack of intestinal PERISTALSIS or INTESTINAL MOTILITY without any mechanical obstruction. This interference of the flow of INTESTINAL CONTENTS often leads to INTESTINAL OBSTRUCTION. Ileus may be classified into postoperative, inflammatory, metabolic, neurogenic, and drug-induced.
Identifier: DOID:8440
Synonyms: ileus of intestine
Parent terms: is a intestinal obstruction
Child terms with annotated genes: intestinal pseudo-obstruction (14)
